GO term: cytogamy
Species: Candida dubliniensis CD36
Database: Gene Ontology annotations
Description: A reproductive process in a single-celled organism in which the cytoplasm of two mating cells fuse, resulting in the formation of a single cell containing the combined cellular contents.
Identifier: GO:0000755
Parent terms: is a reproductive process in single-celled organism; is a cell-cell fusion; part of conjugation with cellular fusion
Child terms with annotated genes: mating projection actin fusion focus assembly (4); protein transport to mating projection actin fusion focus (1)
Aspect: biological process
Evidence codes: IEA electronic annotation

Genes annotated directly (1):
- PFY1 (profilin): acts upstream of or within, IEA

Further genes annotated to more specific terms (5):
CD36_21070, CD36_41840, MYO2, SLM2, CD36_26170
